Human coxsackievirus A24 EH24/70: curated Gene Ontology annotations
Source: UniProt-GOA
Evidence codes: ISS sequence or structural similarity

host cell cytoplasm (cellular component, GO:0030430)
- P36290 (Genome polyprotein): located in, ISS

host cell nucleus (cellular component, GO:0042025)
- P36290: located in, ISS

ribonucleoside triphosphate phosphatase activity (molecular function, GO:0017111)
- P36290: enables, ISS

positive stranded viral RNA replication (biological process, GO:0039690)
- P36290: involved in, ISS

symbiont-mediated activation of host autophagy (biological process, GO:0039520)
- P36290: involved in, ISS

symbiont-mediated suppression of host mRNA export from nucleus (biological process, GO:0039522)
- P36290: involved in, ISS

symbiont-mediated suppression of host translation initiation (biological process, GO:0039606)
- P36290: involved in, ISS
